Transcription factor: ZNF705B (zinc finger protein 705B)
Species: Homo sapiens
Database: ChEA3 tissue library, pancreas
Content: genes co-expressed with the factor in samples of this tissue

Co-expressed genes (299):
AP000949.1, PGBD4P5, RP5-1004I9.2, AC009494.3, NKX6-2, RPS24P14, NETO1, TPM3P3, RP6-127F18.2, APOH, GCSHP1, ZNF711, RP11-29O6.2, RTL1, NOX5, RP11-829H16.1, PRELID3BP3, ATP5MC1P1, CTB-186H2.2, PROS2P, EIF4A3P1, KRTAP22-1, SLC25A18P1, NHP2P2, RP11-507K13.4,
GPBP1, RP11-26F2.2, RP11-154D9.1, RP11-864G5.8, OR6D1P, COL4A5, LYPLA1P2, RP13-210D15.1, IGF2, XXBAC-BPG111L9.11, CTDSPL2, RPS27P29, ZNF736P10Y, RP11-109M19.4, KDM1A, RP5-935K16.2, RP11-718B12.1, IGLON5, HSD3B1, NLGN4X, RP11-14N4.1, CTD-3138B18.4, RPS23P9, TPTE2P3, ZMYM3,
F10, TTYH1, RP11-159J3.1, EIF2S2P4, SDR42E1P1, SEMA6B, HOMER1, PAK5, CYCSP45, SOX11, OR6C7P, PBX2, SUPT16HP1, MEGF10, RAP2C, PLAG1, SSC4D, TMEM178A, OR6C72P, BSNDP3, RP11-24C14.1, RP11-641A6.8, IGLVI-56, TPRKBP1, SNRPGP6,
RP13-238N7.2, RP11-342F17.1, KB-1027C11.4, CTAGE11P, KCTD16, GPC6, DPYSL5, SH3GL3, MCFD2P1, LOC401913, RP11-115A15.4, RP11-529A4.9, RP11-472F14.4, IGDCC4, GXYLT1P4, ELAPOR2, NAP1L1P1, SLITRK2, RLF, GOLGA2P10, PRDX3P1, OR52A5, CAPN6, MESTP1, OSTCP4,
PHF6, KDM5B, THAP9, RP11-97C18.1, CT47A1, ZBTB10, FRAS1, RCOR2, IGDCC3, RP11-104C4.4, LL22NC03-22A12.9, FREM1, SNX18P9, MSH6, PNPLA8, FREM2, RP11-403F21.4, LRATD1, RBBP4P2, CENPCP1, TGIF2, STK24P1, CADM4, OR7E104P, HSF2,
GRM8, GNRHR2P1, NAALAD2, CERS1, RBM39, L1TD1, HIGD1AP15, SOX2, PTPN13, ZNF776, FBN3, POU5F1P2, EIF4A2P3, OR7E160P, AGPAT4, DLK1, AC144838.3, MYCL, CTB-10G5.1, RP11-627D16.2, AC104843.3, SNX5P1, SNRPGP2, GC, TPT1P8,
RP1-317E23.6, SLC39A10, ZNF160, CCNG1, TCP11X1, DDX50P2, AC004987.9, ZDHHC20, AC125232.1, AC006026.9, PURG, ZNF644, VANGL2, HMGA2, UQCRC2P1, C1DP3, RP5-1136G13.1, HSP90AA6P, PLEKHA8, SALL1, PARD6G, CEP97, OR5H6, GXYLT1P3, RP11-1378G18.1,
SNX19P2, GARIN4, BDH2P1, RCN1P2, WNT8B, ARID3B, OR7E39P, SYAP1, ADNP2, DRC1, LRAT, TCEA1P2, SBK1, RBM27, TMEM72, SMC3, FAM76B, GTF3AP1, PSAT1P4, E2F5, RPL7AP23, ACTN3, RP11-1012A1.4, ZNF418, LRP6,
RPL24P7, ACVR2B, RP11-1415C14.4, DCLK1, STK26, LRRC40, EEF1GP1, PHB1P9, FSBP, STMN4, PLPPR3, ZNF625, HOXA1, SOX21, SERPINH1P1, AGTR1, TUBB4A, TET1, ELF5, FRZB, AC063976.2, CTPS2, CTD-2313D3.1, DBX1, NSD2,
HIC2, RP11-1070B7.3, ZNF267, COL9A1, FAM171A2, DNMT3B, PRTG, LAMA1, RP11-613M10.9, SNTG2, SNRPGP17, MORF4, CBX2, SLC7A3, TUBB2B, RP13-619I2.2, RP11-61N20.3, LRCH2, NKAPD1, RPL17P20, RP11-819M15.2, HSPD1P15, RBM44, ARHGEF19, DCX,
HMGB3P27, ZBBX, LINC00265-2P, PTENP1, ZDBF2, PLCE1P1, AC009302.2, TNC, EIF3FP1, DNAAF11P1, TBX22, PTBP2, FAM81B, BX842568.2, KRT8P36, AC007365.4, N4BP2, AMOT, RP11-51F16.8, AC003006.7, RP11-692N5.2, NIPSNAP1, ATP12A, PCDHGB6, DPRXP1,
DNAJC27, RP11-147B8.1, SIGLEC30P, MAPK6P4, GYG2, CTD-2054N24.1, RALGPS2, RPL7P30, LINGO1, AUTS2, ZBTB46, NPM1P26, HMGB1P10, GAL3ST3, TEKT2, MSI1, IQUB, DPY19L1P2, IGF2BP1, KRT19P1, RP11-240B13.2, FIGN, SP3, AIF1L
